Organism: Homo sapiens
Source: TransmiR v3, ChIP-seq

Level 1: binding at a predicted promoter (226):
hsa-mir-101-1, hsa-mir-10392, hsa-mir-10394, hsa-mir-10395, hsa-mir-10396a, hsa-mir-10397, hsa-mir-10398, hsa-mir-10399, hsa-mir-10400, hsa-mir-10523, hsa-mir-107, hsa-mir-1179, hsa-mir-1182, hsa-mir-1183, hsa-mir-1184-1, hsa-mir-12119, hsa-mir-12121, hsa-mir-12122, hsa-mir-12127, hsa-mir-12132, hsa-mir-12133, hsa-mir-12135, hsa-mir-12136, hsa-mir-1225, hsa-mir-1227,
hsa-mir-1228, hsa-mir-1229, hsa-mir-1231, hsa-mir-1233-2, hsa-mir-1234, hsa-mir-1271, hsa-mir-1273h, hsa-mir-1284, hsa-mir-1285-2, hsa-mir-1286, hsa-mir-129-2, hsa-mir-1302-10, hsa-mir-1302-2, hsa-mir-1302-3, hsa-mir-132, hsa-mir-146b, hsa-mir-15a, hsa-mir-16-1, hsa-mir-1843, hsa-mir-1910, hsa-mir-1914, hsa-mir-197, hsa-mir-212, hsa-mir-219a-1, hsa-mir-23a,
hsa-mir-23b, hsa-mir-24-1, hsa-mir-24-2, hsa-mir-26a-1, hsa-mir-26b, hsa-mir-27a, hsa-mir-27b, hsa-mir-2861, hsa-mir-3124, hsa-mir-3134, hsa-mir-3135a, hsa-mir-3143, hsa-mir-3145, hsa-mir-3150a, hsa-mir-3155a, hsa-mir-3178, hsa-mir-3180-1, hsa-mir-3180-2, hsa-mir-3180-3, hsa-mir-3180-4, hsa-mir-3180-5, hsa-mir-3185, hsa-mir-3188, hsa-mir-3190, hsa-mir-3202-1,
hsa-mir-330, hsa-mir-335, hsa-mir-339, hsa-mir-33b, hsa-mir-3605, hsa-mir-3609, hsa-mir-3613, hsa-mir-3648-2, hsa-mir-3661, hsa-mir-3671, hsa-mir-3678, hsa-mir-3680-2, hsa-mir-3688-2, hsa-mir-374a, hsa-mir-374b, hsa-mir-3913-1, hsa-mir-3913-2, hsa-mir-3919, hsa-mir-3928, hsa-mir-3943, hsa-mir-3960, hsa-mir-3973, hsa-mir-3978, hsa-mir-421, hsa-mir-4308,
hsa-mir-4420, hsa-mir-4422, hsa-mir-4442, hsa-mir-4489, hsa-mir-4501, hsa-mir-4514, hsa-mir-4520-2, hsa-mir-4522, hsa-mir-4530, hsa-mir-4536-1, hsa-mir-4536-2, hsa-mir-4633, hsa-mir-4638, hsa-mir-4660, hsa-mir-4667, hsa-mir-4678, hsa-mir-4683, hsa-mir-4687, hsa-mir-4697, hsa-mir-4698, hsa-mir-4710, hsa-mir-4716, hsa-mir-4726, hsa-mir-4728, hsa-mir-4734,
hsa-mir-4737, hsa-mir-4746, hsa-mir-4754, hsa-mir-4757, hsa-mir-4758, hsa-mir-4761, hsa-mir-4784, hsa-mir-4785, hsa-mir-4794, hsa-mir-4804, hsa-mir-489, hsa-mir-5004, hsa-mir-5087, hsa-mir-5186, hsa-mir-5188, hsa-mir-5191, hsa-mir-5192, hsa-mir-5194, hsa-mir-545, hsa-mir-548al, hsa-mir-548f-3, hsa-mir-548s, hsa-mir-548v, hsa-mir-5584, hsa-mir-5586,
hsa-mir-563, hsa-mir-564, hsa-mir-568, hsa-mir-5692c-2, hsa-mir-5693, hsa-mir-5696, hsa-mir-5703, hsa-mir-5787, hsa-mir-6073, hsa-mir-6077, hsa-mir-6080, hsa-mir-6081, hsa-mir-6084, hsa-mir-6089-1, hsa-mir-6090, hsa-mir-612, hsa-mir-6129, hsa-mir-613, hsa-mir-6131, hsa-mir-615, hsa-mir-625, hsa-mir-639, hsa-mir-642b, hsa-mir-647, hsa-mir-6508,
hsa-mir-6511a-2, hsa-mir-6513, hsa-mir-652, hsa-mir-6529, hsa-mir-653, hsa-mir-661, hsa-mir-670, hsa-mir-6717, hsa-mir-6730, hsa-mir-6736, hsa-mir-6740, hsa-mir-6746, hsa-mir-6770-2, hsa-mir-6772, hsa-mir-6773, hsa-mir-6777, hsa-mir-6782, hsa-mir-6784, hsa-mir-6788, hsa-mir-6789, hsa-mir-6796, hsa-mir-6800, hsa-mir-6810, hsa-mir-6813, hsa-mir-6829,
hsa-mir-6842, hsa-mir-6849, hsa-mir-6859-2, hsa-mir-6871, hsa-mir-6880, hsa-mir-6882, hsa-mir-6886, hsa-mir-7-2, hsa-mir-7-3, hsa-mir-7112, hsa-mir-7161, hsa-mir-7845, hsa-mir-7974, hsa-mir-8057, hsa-mir-8075, hsa-mir-8076, hsa-mir-8085, hsa-mir-8089, hsa-mir-9-1, hsa-mir-921, hsa-mir-939, hsa-mir-9718, hsa-mir-9898, hsa-mir-9899, hsa-mir-9903,
hsa-mir-9986

Level 2: binding at a promoter supported by high-throughput data (507):
hsa-let-7a-1, hsa-let-7d, hsa-let-7e, hsa-let-7f-1, hsa-let-7f-2, hsa-let-7g, hsa-let-7i, hsa-mir-101-2, hsa-mir-103a-1, hsa-mir-103a-2, hsa-mir-106b, hsa-mir-1178, hsa-mir-1180, hsa-mir-1181, hsa-mir-1199, hsa-mir-1226, hsa-mir-1236, hsa-mir-1238, hsa-mir-1244-1, hsa-mir-1248, hsa-mir-1249, hsa-mir-1252, hsa-mir-1254-1, hsa-mir-1255a, hsa-mir-1255b-2,
hsa-mir-125a, hsa-mir-1266, hsa-mir-1273c, hsa-mir-1273d, hsa-mir-1276, hsa-mir-1277, hsa-mir-1278, hsa-mir-128-1, hsa-mir-1281, hsa-mir-1285-1, hsa-mir-1289-1, hsa-mir-1290, hsa-mir-1291, hsa-mir-1292, hsa-mir-1294, hsa-mir-1303, hsa-mir-1304, hsa-mir-1306, hsa-mir-1307, hsa-mir-130b, hsa-mir-1322, hsa-mir-1343, hsa-mir-148b, hsa-mir-1537, hsa-mir-1539,
hsa-mir-15b, hsa-mir-16-2, hsa-mir-181a-1, hsa-mir-181a-2, hsa-mir-181b-1, hsa-mir-181b-2, hsa-mir-182, hsa-mir-1825, hsa-mir-183, hsa-mir-185, hsa-mir-186, hsa-mir-1908, hsa-mir-191, hsa-mir-1913, hsa-mir-196a-1, hsa-mir-21, hsa-mir-210, hsa-mir-2110, hsa-mir-2116, hsa-mir-22, hsa-mir-2277, hsa-mir-2278, hsa-mir-2355, hsa-mir-2467, hsa-mir-25,
hsa-mir-26a-2, hsa-mir-28, hsa-mir-2909, hsa-mir-296, hsa-mir-298, hsa-mir-301a, hsa-mir-301b, hsa-mir-3064, hsa-mir-30a, hsa-mir-30b, hsa-mir-30c-1, hsa-mir-30c-2, hsa-mir-30d, hsa-mir-30e, hsa-mir-3115, hsa-mir-3116-1, hsa-mir-3122, hsa-mir-3127, hsa-mir-3128, hsa-mir-3132, hsa-mir-3133, hsa-mir-3136, hsa-mir-3137, hsa-mir-3139, hsa-mir-3140,
hsa-mir-3153, hsa-mir-3157, hsa-mir-3158-1, hsa-mir-3162, hsa-mir-3163, hsa-mir-3164, hsa-mir-3165, hsa-mir-3173, hsa-mir-3175, hsa-mir-3176, hsa-mir-3177, hsa-mir-3179-1, hsa-mir-3179-4, hsa-mir-3181, hsa-mir-3192, hsa-mir-3193, hsa-mir-3198-2, hsa-mir-3199-2, hsa-mir-32, hsa-mir-320a, hsa-mir-320b-2, hsa-mir-320e, hsa-mir-324, hsa-mir-33a, hsa-mir-340,
hsa-mir-345, hsa-mir-3610, hsa-mir-3614, hsa-mir-3615, hsa-mir-3618, hsa-mir-3651, hsa-mir-3652, hsa-mir-3653, hsa-mir-3654, hsa-mir-3655, hsa-mir-3656, hsa-mir-3659, hsa-mir-3662, hsa-mir-3677, hsa-mir-3684, hsa-mir-3691, hsa-mir-3692, hsa-mir-378d-2, hsa-mir-3909, hsa-mir-3912, hsa-mir-3916, hsa-mir-3917, hsa-mir-3922, hsa-mir-3939, hsa-mir-3940,
hsa-mir-3942, hsa-mir-3944, hsa-mir-425, hsa-mir-4258, hsa-mir-4296, hsa-mir-4312, hsa-mir-4315-1, hsa-mir-4315-2, hsa-mir-4326, hsa-mir-4329, hsa-mir-4423, hsa-mir-4427, hsa-mir-4434, hsa-mir-4438, hsa-mir-4440, hsa-mir-4441, hsa-mir-4444-1, hsa-mir-4448, hsa-mir-4449, hsa-mir-4452, hsa-mir-4453, hsa-mir-4458, hsa-mir-4459, hsa-mir-4469, hsa-mir-4470,
hsa-mir-4473, hsa-mir-4474, hsa-mir-4479, hsa-mir-4482, hsa-mir-4485, hsa-mir-4498, hsa-mir-449a, hsa-mir-449b, hsa-mir-449c, hsa-mir-4504, hsa-mir-4511, hsa-mir-4512, hsa-mir-4515, hsa-mir-4517, hsa-mir-4523, hsa-mir-4525, hsa-mir-454, hsa-mir-4639, hsa-mir-4642, hsa-mir-4644, hsa-mir-4647, hsa-mir-4653, hsa-mir-4657, hsa-mir-4658, hsa-mir-4659a,
hsa-mir-4663, hsa-mir-4665, hsa-mir-4666a, hsa-mir-4672, hsa-mir-4676, hsa-mir-4677, hsa-mir-4680, hsa-mir-4690, hsa-mir-4691, hsa-mir-4695, hsa-mir-4707, hsa-mir-4709, hsa-mir-4720, hsa-mir-4721, hsa-mir-4723, hsa-mir-4724, hsa-mir-4727, hsa-mir-4729, hsa-mir-4730, hsa-mir-4731, hsa-mir-4733, hsa-mir-4735, hsa-mir-4738, hsa-mir-4742, hsa-mir-4745,
hsa-mir-4747, hsa-mir-4748, hsa-mir-4750, hsa-mir-4751, hsa-mir-4753, hsa-mir-4755, hsa-mir-4762, hsa-mir-4765, hsa-mir-4766, hsa-mir-4769, hsa-mir-4774, hsa-mir-4775, hsa-mir-4779, hsa-mir-4781, hsa-mir-4782, hsa-mir-4786, hsa-mir-4793, hsa-mir-4796, hsa-mir-4797, hsa-mir-4799, hsa-mir-4800, hsa-mir-4803, hsa-mir-484, hsa-mir-491, hsa-mir-4999,
hsa-mir-499a, hsa-mir-5000, hsa-mir-5001, hsa-mir-5008, hsa-mir-5009, hsa-mir-5010, hsa-mir-5047, hsa-mir-505, hsa-mir-5088, hsa-mir-5089, hsa-mir-5091, hsa-mir-5094, hsa-mir-5187, hsa-mir-5189, hsa-mir-544b, hsa-mir-548ac, hsa-mir-548ao, hsa-mir-548ar, hsa-mir-548at, hsa-mir-548aw, hsa-mir-548bb, hsa-mir-548c, hsa-mir-548d-1, hsa-mir-548e, hsa-mir-548h-3,
hsa-mir-548k, hsa-mir-548l, hsa-mir-548o-2, hsa-mir-548p, hsa-mir-548t, hsa-mir-548u, hsa-mir-550a-1, hsa-mir-550a-2, hsa-mir-551a, hsa-mir-551b, hsa-mir-554, hsa-mir-555, hsa-mir-558, hsa-mir-5582, hsa-mir-5585, hsa-mir-5587, hsa-mir-5588, hsa-mir-562, hsa-mir-567, hsa-mir-5682, hsa-mir-5687, hsa-mir-5688, hsa-mir-569, hsa-mir-5690, hsa-mir-5695,
hsa-mir-5697, hsa-mir-5706, hsa-mir-571, hsa-mir-575, hsa-mir-577, hsa-mir-580, hsa-mir-581, hsa-mir-583, hsa-mir-586, hsa-mir-588, hsa-mir-589, hsa-mir-591, hsa-mir-592, hsa-mir-593, hsa-mir-597, hsa-mir-598, hsa-mir-600, hsa-mir-6075, hsa-mir-6079, hsa-mir-609, hsa-mir-611, hsa-mir-6125, hsa-mir-6133, hsa-mir-614, hsa-mir-616,
hsa-mir-623, hsa-mir-624, hsa-mir-626, hsa-mir-627, hsa-mir-628, hsa-mir-629, hsa-mir-630, hsa-mir-632, hsa-mir-635, hsa-mir-636, hsa-mir-637, hsa-mir-638, hsa-mir-640, hsa-mir-641, hsa-mir-642a, hsa-mir-643, hsa-mir-648, hsa-mir-6501, hsa-mir-6505, hsa-mir-6506, hsa-mir-6511a-1, hsa-mir-6511b-1, hsa-mir-6511b-2, hsa-mir-6512, hsa-mir-6514,
hsa-mir-6515, hsa-mir-6516, hsa-mir-658, hsa-mir-659, hsa-mir-664a, hsa-mir-664b, hsa-mir-671, hsa-mir-6719, hsa-mir-6721, hsa-mir-6727, hsa-mir-6728, hsa-mir-6729, hsa-mir-6733, hsa-mir-6734, hsa-mir-6735, hsa-mir-6737, hsa-mir-6738, hsa-mir-6739, hsa-mir-6741, hsa-mir-6742, hsa-mir-6743, hsa-mir-6747, hsa-mir-6748, hsa-mir-6749, hsa-mir-6750,
hsa-mir-6751, hsa-mir-6752, hsa-mir-6753, hsa-mir-6754, hsa-mir-6755, hsa-mir-6758, hsa-mir-6759, hsa-mir-676, hsa-mir-6762, hsa-mir-6764, hsa-mir-6766, hsa-mir-6767, hsa-mir-6768, hsa-mir-6770-1, hsa-mir-6770-3, hsa-mir-6774, hsa-mir-6776, hsa-mir-6778, hsa-mir-6779, hsa-mir-6780a, hsa-mir-6780b, hsa-mir-6781, hsa-mir-6783, hsa-mir-6785, hsa-mir-6786,
hsa-mir-6790, hsa-mir-6791, hsa-mir-6793, hsa-mir-6797, hsa-mir-6798, hsa-mir-6799, hsa-mir-6801, hsa-mir-6802, hsa-mir-6803, hsa-mir-6804, hsa-mir-6805, hsa-mir-6806, hsa-mir-6807, hsa-mir-6812, hsa-mir-6814, hsa-mir-6816, hsa-mir-6818, hsa-mir-6819, hsa-mir-6821, hsa-mir-6823, hsa-mir-6824, hsa-mir-6825, hsa-mir-6827, hsa-mir-6831, hsa-mir-6832,
hsa-mir-6833, hsa-mir-6834, hsa-mir-6835, hsa-mir-6836, hsa-mir-6837, hsa-mir-6838, hsa-mir-6839, hsa-mir-6840, hsa-mir-6843, hsa-mir-6844, hsa-mir-6847, hsa-mir-6850, hsa-mir-6851, hsa-mir-6852, hsa-mir-6853, hsa-mir-6854, hsa-mir-6855, hsa-mir-6856, hsa-mir-6857, hsa-mir-6859-1, hsa-mir-6859-3, hsa-mir-6861, hsa-mir-6862-1, hsa-mir-6862-2, hsa-mir-6864,
hsa-mir-6865, hsa-mir-6866, hsa-mir-6868, hsa-mir-6869, hsa-mir-6873, hsa-mir-6874, hsa-mir-6875, hsa-mir-6877, hsa-mir-6878, hsa-mir-6879, hsa-mir-6881, hsa-mir-6883, hsa-mir-6885, hsa-mir-6889, hsa-mir-6890, hsa-mir-6892, hsa-mir-6894, hsa-mir-6895, hsa-mir-7-1, hsa-mir-7106, hsa-mir-7109, hsa-mir-7110, hsa-mir-7113, hsa-mir-7114, hsa-mir-760,
hsa-mir-761, hsa-mir-762, hsa-mir-766, hsa-mir-769, hsa-mir-7703, hsa-mir-7705, hsa-mir-7706, hsa-mir-7851, hsa-mir-7855, hsa-mir-7856, hsa-mir-7976, hsa-mir-8055, hsa-mir-8064, hsa-mir-8066, hsa-mir-8072, hsa-mir-8077, hsa-mir-8086, hsa-mir-877, hsa-mir-922, hsa-mir-92b, hsa-mir-93, hsa-mir-933, hsa-mir-940, hsa-mir-941-1, hsa-mir-941-2,
hsa-mir-941-3, hsa-mir-941-4, hsa-mir-941-5, hsa-mir-942, hsa-mir-96, hsa-mir-98, hsa-mir-99b

Transcription factor: SP2 (Sp2 transcription factor)
